Signature: Breast_Creighton08_623genes
Species: Homo sapiens
Database: GeneSigDB
Description: Supplementary Table 1b. Gene list of expression in group 2: HER2-18 (from tables 2 and figure 2B)
Tissue: Breast
Study organism: Human
Platform: affy_U133Plus2
Source paper: PMID 18794137, SuppTable1b1

Genes (489):
ABHD6, ABITRAM, ABLIM2, AC009336.23, AC010203.1, AC012621.2, AC016747.3, AC022007.5, AC068587.3, AC069154.2, AC079922.3, AC091172.1, AC093734.11, AC093901.1, AC127496.3, ACTR6, ADGB, AGBL2, AGO2, AIFM2, AIG1, AK7, AK8, AK9, AKAP14,
AKNA, ALMS1, ANKS1A, AP000322.53, API5, APOLD1, ARHGAP39, ARHGEF4, ARID4B, ARL4C, ARL6, ARMC2, ARMC3, ATP9B, AZU1, B3GNT1, BBOF1, BBS12, BLTP3A, BMAL2, BRD3OS, C11orf16, C16orf46, C16orf54, C1ORF134,
C5AR1, C7orf57, C8orf48, CABCOCO1, CACUL1, CAMK2G, CAMSAP1, CAPS, CAPS2, CAPSL, CARINH, CASP8, CASTOR3P, CC2D2A, CCDC121, CCDC138, CCDC191, CCDC30, CCDC39, CCDC40, CCDC74A, CCDC78, CCDC87, CCDC89, CCNO,
CCT6B, CDC20B, CDK20, CDK2AP2, CDK5R1, CDKL3, CDKN2D, CEP112, CEP120, CEP128, CEP19, CEP295, CEP350, CEP41, CEP43, CEP70, CEP78, CEP83, CEP85, CETN2, CFAP107, CFAP119, CFAP126, CFAP184, CFAP20,
CFAP206, CFAP20DC, CFAP210, CFAP251, CFAP263, CFAP276, CFAP298, CFAP299, CFAP300, CFAP36, CFAP43, CFAP45, CFAP46, CFAP52, CFAP53, CFAP57, CFAP69, CFAP70, CFAP90, CFAP91, CFAP92, CFAP95, CFAP96, CIAO1, CIMAP3,
CIMIP5, CIPC, CLBA1, CLHC1, CLTC, CMPK2, CNTRL, COCH, COG7, COPB2-DT, COPRS, CPLANE1, CRACDL, CRY1, CTC-241N9.1, CYB5D1, CYP2U1, CYTH1, CYTH3, DCTN2, DDX25, DENND6B, DHFR, DNAAF1, DNAAF3,
DNAAF4, DNAAF6, DNAH11, DNAH12, DNAH5, DNAH6, DNAH7, DNAI1, DNAI3, DNAI4, DNAI7, DNAJB13, DNAJC27, DNAL1, DNAL4, DNALI1, DPCD, DRC1, DRC2, DRC3, DRC8, DRC9, DUSP19, DYNLRB2, DZANK1,
DZIP1, E2F7, EFCAB12, EFCAB6, EFHB, EFHC1, EFHC2, EML1, EML6, ENDOG, ENKUR, EPOR, ERCC1, ERCC4, FAM149A, FAM163A, FAM181B, FAM229B, FAM81B, FANK1, FBXL13, FBXO15, FCHSD2, FOXJ1, FOXN4,
FRMD8, FSD1L, GAPVD1, GBP1, GLIPR2, GOLGA2P5, GON7, GPATCH2L, GPM6B, GPR107, GPR137B, GPX8, GSKIP, H2AC11, H2BC11, H3-3A, HEATR3, HECTD1, HERC2, HES6, HMOX1, HSP90AA1, HYLS1, IFIT2, IFT122,
IFT22, IFT27, IFT38, IFT43, IFT52, IFT56, IFT57, IFT70A, IFT70B, IFT74, IFT81, IFTAP, IGIP, IK, IQCH, IQCK, IQUB, ISCA2, ISM1, JAZF1, JHY, KCNE1, KIAA1549, KIF24, KIF3A,
KIF6, KIF9, KLHDC9, KLHL41, LCA5L, LHX2, LIAT1, LINC01128, LINC01588, LINGO1, LOC124903517, LRP2BP, LRRC10B, LRRC23, LRRC27, LRRC46, LRRC49, LRRK1, LRTOMT, LRWD1, LY6H, LZTFL1, MACROH2A1, MAK, MAP3K19,
MAP6, MDH1B, MDK, MDM2, MEIG1, MELTF, MELTF-AS1, MICOS10, MIDEAS, MIR548N, MKX, MLF1, MOK, MORN2, MORN5, MSL3, MST1, MTF1, MUC12, MYCL, MYH10, NAA38, NACC2, NEK11, NEK2,
NEK4, NETO2, NGEF, NGRN, NIPSNAP3B, NME5, NOD2, NOL7, NPHP1, NPHP4, NPTX2, NUB1, NUDC, OASL, ODAD1, ODAD2, ODF2, ODF2L, OTUD4, OTUD7B, P4HTM, PAQR4, PAQR8, PASK, PCM1,
PCSK6, PFN2, PHF10, PHF7, PHOSPHO2, PHTF1, PIERCE1, PIH1D2, PITPNM1, PKIG, PLK4, POC1A, POMT1, PPIL6, PPM1E, PPP3R1, PPP6R3, PRPS2, PRR29, PSIP1, PSMB8-AS1, PSME2, PTPN22, PURA, RAB15,
RAB36, RAB9B, RABL2B, RAD9A, RADIL, RALGPS1, RANBP9, RASAL2, REEP1, REV3L, RFX2, RFX3, RHEBL1, RIBC1, RIBC2, RINT1, RMI1, RNF182, RNF32, RNU1-1, ROPN1L, RP11-128M1.1, RP11-152N13.5, RP11-18C24.6, RP11-263K19.4,
RP11-620J15.3, RP11-724O16.1, RP5-1043L13.1, RP5-886K2.3, RPGR, RPGRIP1L, RSAD2, RSPH1, RSPH14, RSPH4A, RSPH9, SAMD15, SANBR, SAXO2, SAXO4, SAXO6, SAYSD1, SCARA3, SCARNA13, SDHA, SEC61A2, SERPINI2, SH3BGRL3, SHANK2, SHROOM2,
SLC25A14, SLC31A2, SLC41A1, SLC4A8, SNTN, SPA17, SPACA9, SPATA17, SPATA33, SPATA6, SPATS2, SPCS1, SPEF1, SPEF2, SPMIP6, SPOP, SRGAP3, SRI, SRP68, ST7, STIL, STON2, STOX1, STPG1, STRBP,
SUZ12, TAFA2, TBC1D24, TBC1D31, TCF7, TEKT1, TEKT2, TMCC1, TMEM106C, TMEM121, TMEM231, TMEM232, TMEM67, TOGARAM1, TOGARAM2, TP73, TRAF3, TRIM22, TRIM24, TRIM73, TSGA10, TSPAN2, TTC12, TTC16, TTC21A,
TTC29, TTC7B, TTLL5, TTLL6, TUB, TUBB4B, TUBG1, TXLNA, TYRO3, U6, UNC119B, USP13, USP32, UTP14C, VDAC3, WDPCP, WDR38, WDR49, WRAP73, XAF1, ZBBX, ZBTB21, ZBTB25, ZC2HC1C, ZFAND4,
ZFP36L2, ZHX3, ZMYND10, ZNF200, ZNF271P, ZNF295-AS1, ZNF346, ZNF432, ZNF587, ZNF599, ZNF606, ZNF625, ZNF837, ZNFX1
